# system development

Organism: Aspergillus nidulans FGSC A4
Source: Gene Ontology annotations
Aspect: biological process
Evidence codes: IEA electronic annotation

The process whose specific outcome is the progression of an organismal system over time, from its formation to the mature structure. A system is a regularly interacting or interdependent group of organs or tissues that work together to carry out a given biological process.

Genes annotated directly (3):
- ANIA_03747 (Rab geranylgeranyltransferase BET2): involved in, IEA
- flbD (protein flbD): involved in, IEA
- nudA (dynein heavy chain): involved in, IEA

Further genes annotated to more specific terms (53):
csnA steA preA pyrG pmt4 choC candA-C phoB csnE ANIA_01848 ANIA_07030 ANIA_05457 ANIA_00387 cpcB ANIA_02269 candA-N ANIA_07252 brlA ANIA_06866 csnF rcoA dop1 fluG glfB phiA
csnC fphA trpB cdc42 ANIA_08547 ANIA_10148 pmt2 AN0641 fadA trpE stuA csnB bud4 csnG abaA mpkB ste7 ANIA_08244 ANIA_08261 ANIA_01359 sfaD ANIA_02330 aspA ANIA_03634 aspB
ANIA_01222 gpgA ANIA_00082

Identifier: GO:0048731
Parent terms: is a anatomical structure development; part of multicellular organism development
Child terms with annotated genes: reproductive system development (55)
